Organism: Canis lupus familiaris
Source: Gene Ontology annotations
Aspect: biological process
Evidence codes: IBA biological aspect of ancestor; IEA electronic annotation

Genes annotated directly (4):
- CHKA (choline kinase alpha): involved in, IBA; IEA
- CHKB (choline kinase beta): involved in, IEA
- PCYT1A (phosphate cytidylyltransferase 1A, choline): involved in, IEA
- PCYT1B (phosphate cytidylyltransferase 1B, choline): involved in, IEA

GO term: CDP-choline pathway
The phosphatidylcholine biosynthetic process that begins with the phosphorylation of choline and ends with the combination of CDP-choline with diacylglycerol to form phosphatidylcholine.
Identifier: GO:0006657
Synonyms: Kennedy pathway; phosphatidylcholine biosynthesis from choline
Parent terms: is a phosphatidylcholine biosynthetic process
